# heme oxidation

Organism: Danio rerio
Source: Gene Ontology annotations
Aspect: biological process
Evidence codes: IBA biological aspect of ancestor; IEA electronic annotation

The chemical reactions and pathways resulting in the loss of electrons from one or more atoms in heme.

Genes annotated directly (3):
- hmox1a (heme oxygenase 1a): involved in, IEA; IBA
- hmox2b (heme oxygenase 2b): involved in, IEA; IBA
- hmox1b (heme oxygenase 1b): involved in, IEA

Identifier: GO:0006788
Synonyms: haem oxidation
Parent terms: is a heme metabolic process; part of porphyrin-containing compound catabolic process
